GO term: nose development
Species: Sus scrofa
Database: Gene Ontology annotations
Description: The process whose specific outcome is the progression of the nose over time, from its formation to the mature structure. The nose is the specialized structure of the face that serves as the organ of the sense of smell and as part of the respiratory system. Includes the nasi externus (external nose) and cavitas nasi (nasal cavity).
Identifier: GO:0043584
Synonyms: nasus development
Parent terms: is a sensory organ development; part of respiratory system development
Child terms with annotated genes: olfactory placode formation (1); nose morphogenesis (1)
Aspect: biological process
Evidence codes: IEA electronic annotation

Genes annotated directly: involved in, IEA (4):
- ALDH1A3 (aldehyde dehydrogenase 1 family member A3)
- CHD7 (chromodomain helicase DNA binding protein 7)
- MSX1 (msh homeobox 1)
- SMCHD1 (structural maintenance of chromosomes flexible hinge domain containing 1)

Further genes annotated to more specific terms (2):
- SIX4 (SIX homeobox 4)
- STRA6 (signaling receptor and transporter of retinol STRA6)
